Organism: Homo sapiens
Source: miEAA, miRBase Seed family mature

microRNAs (2):
hsa-miR-1245a hsa-miR-8079

microRNA set: AGUGAUC
